diffuse gastric cancer
Rattus norvegicus, Alliance of Genome Resources disease annotations

A stomach cancer that is characterized by development of diffuse (signet ring cell) gastric cancer underneath the stomach lining.

Identifier: DOID:0080763
Parent terms: is a stomach cancer
Child terms with annotated genes: hereditary diffuse gastric cancer (1)
Evidence codes: IEA electronic annotation

Associated genes (1):
- Map3k1 (mitogen-activated protein kinase kinase kinase 1): implicated via orthology, IEA based on MAP3K1 (Hsa)

Further genes annotated to more specific terms (1):
- Cdh1 (cadherin 1)
